# PRDM9 (PR/SET domain 9)

Organism: Homo sapiens
Source: ChEA3 tissue library, heart
Content: genes co-expressed with the factor in samples of this tissue

Co-expressed genes (300):
AC006042.8, RP11-30B1.1, RP11-737O24.3, BRWD3, POU2F1, CCDC169, BNIP3P10, CDK4P1, SLC24A2, KIF15, ZNF90P1, RP11-712B9.6, TET1, UNC5D, SUMO4, IQCF3, LRRC19, TOP2A, N4BP2, STRBP, SACK1B, DYDC2, DELEC1, B3GAT1, FAM169A,
CTAGE3P, RTKN2, FZD3, FBXO15, RP11-255H23.2, XRCC2, WDHD1, RANBP17, LINGO2, ESCO2, RP11-311B14.1, GABRR3, RFX3, FCRL5, RP11-162A23.5, TRPC5, RPL17P25, RP11-768G7.1, RP11-624D20.1, RP11-420K10.1, ASPM, RP11-1275J23.3, PARD6B, STXBP5L, RDM1,
WNK3, PSMD10P1, DDHD1, RPS6KA6, MIS18BP1, HNF4A, ZGRF1, KIF20B, BTF3L4P1, USP51, RP11-831F12.3, COL19A1, KIAA1958, AL121578.5, RP11-210N13.1, MMS22L, RP11-576C12.1, NUCKS1, PHACTR2P1, ESRP1, FIRRM, SUV39H2, REST, POLA1, RP11-351O1.4,
FAT3, CTC-287O8.1, ZNF292, HNF1B, ATP5F1AP10, RP11-296O14.2, NDUFAF4P1, TOX3, MARVELD2, ZNF280C, ZNF695, KLRC1, PHIP, SERINC5, SRSF12, FLVCR1, PANK3, DLGAP5, CSRNP3, ARHGAP11A, LIFR, MND1, ACVR2B, GCSAML, BRCC3P1,
PRKDC, BNIP3P40, MTAPP2, DYNC2H1, CIP2A, ZNF678, DNA2, EPHA6, AC159540.14, QSER1, RAB3C, KIF14, HNRNPA1P29, RP11-573M3.3, RPS4XP5, RP11-678L1.1, BNIP3P17, CKAP2L, KIF18A, CDS1, AC005307.3, CXADR, BARD1, ST8SIA3, CLDN20,
FANCB, LHFPL5, UGT8, RP11-393I2.2, H1-3, CENPF, KIF24, FAM111B, CDC7, SMARCC1, KLHL15, FLRT3, ZNF85, RP11-812D23.1, BRIP1, RFX6, ARL5B, NCAPG, NDC1, TAS2R50, ELAVL4, OCLN, RP11-1264N5.1, RP11-420K14.3, TIGD1,
ERBB4, NSUN7, RP11-268I9.1, RP11-75A9.3, RP11-235P11.1, RP11-749H20.3, RP11-91J3.1, AL133244.1, SERPINA10, ALG6, TBC1D31, TRPC6, OR51Q1, TAS2R63P, TAS2R30, LECT2, AC079807.3, TMC2, RP11-453E17.4, PLPPR1, RP11-777F6.3, ZBTB10, RP11-142C4.5, ZNF93, PPIAL4G,
GULP1, KIAA0825, RP11-474L11.5, RPL21P43, RP4-728D4.3, ZNF121, ARID2, TRIM33, RP6-149D17.1, PRR14L, RP11-99A14.1, EDDM3CP, NUP155, DSCAM, ZDBF2, RP11-365D23.2, RTTN, RAB25, PTPN2P1, CENPU, MTF2, DNAH11, CAB39P1, AC000367.1, HJURP,
NXNL2, RP5-862P8.2, TRAPPC3L, POLHP1, RP11-142C4.4, TESMIN, RP11-484L7.1, SPICE1, RP11-420K14.6, USP9X, AP000705.8, EXPH5, MIX23P3, DICER1, DEPDC1B, RP11-575G13.2, TRIM59, MKI67, CA10, EXO1, OR7A5, ZNF280B, CENPE, KIF5C, KCNK12,
MSH2, RP11-65E22.2, SLC25A39P1, METTL21AP1, RP3-399J4.4, ZNF660, NR6A1, ZNF451, PABPC4L, MIB1, OTX2, FANCD2, ZBTB34, STIL, TMPRSS11D, TVP23CP1, MSH6, RALGAPA1P1, ITGB3BP, CELF4, MAP2K6, EBLN2, ARHGAP19, PDS5B, NIPBL,
CCDC172, DTL, ADAM22, SKA3, NRBF2P5, AIMP1P1, SELENOI, EML5, KLRF2, UGT1A1, TMPRSS2, ZNF649, CEP162, AJAP1, SULT1C3, EPCAM, MYO5B, RP11-373N22.4, AP004289.2, TMPRSS11A, HELLS, TMPRSS4, ZMYM1, CLEC2A, CCNA2,
ZNF681, RP11-382D8.3, MCM8, TAS2R64P, GLYATL1P4, JAKMIP2, ZNF124, GPR18, OR7A19P, WDR76, RAD51B, SOX11, INTU, PLA2G4D, RSBN1, RAB5CP1, CTC-329H14.1, FAM181B, ANKRD45, SRRM1P3, TIAM1, STX8P1, PGBD2, C5, ALMS1
